Gene set: PMC5927328-NIHMS77085-supplement-Table S4.xlsx-Table S4A LPS Induced Genes GO-Unnamed 1 IRF6
Species: Homo sapiens
Database: Enrichr library Rummagene transcription factors
Study: PMC5927328
Set type: gene sets mined from supplementary tables of open-access papers
Resource: https://rummagene.com/

Genes (374):
ABCA6, ABTB2, ACOD1, ACSL1, ADORA2A, AGPAT4, AIM2, AK4, AK4P3, ALDH1A2, ALPK1, AMIGO2, AMPD3, AQP9, ARL5B, ATP2B1, BASP1, BATF, BCL2A1, BCL2L1, BIRC3, C1QTNF1, C2CD4A, C2CD4B, C5,
CASP4, CASP5, CCDC198, CCL1, CCL15, CCL18, CCL19, CCL20, CCL23, CCL3, CCL3L1, CCL3L3, CCL4, CCL4L1, CCL4L2, CCL5, CCNA1, CCR7, CCRL2, CD274, CD38, CD40, CD48, CD55, CD69,
CD80, CD83, CDK1, CDKN2A, CDKN2B, CENPU, CFB, CFLAR, CLEC12A, CLEC12B, CLEC2D, CLGN, CLIC4, CMPK2, COBLL1, COL24A1, CPM, CRIM1, CRLF2, CSF2, CSF3, CSRP2, CXCL1, CXCL10, CXCL11,
CXCL2, CXCL3, CYB5D1, CYB5R2, DCUN1D3, DDX60, DENND4A, DENND5A, DEPP1, DHX58, DNAAF1, DNAJC3, DRAM1, DTX3L, DUSP16, DUSP5, DUSP8, DYRK3, EBF1, EBI3, EDN1, EHD1, EIF1B, EIF2AK2, ELOVL7,
ENPP2, EPSTI1, ETV3L, EXT1, EZH2, F3, F8, FAM186B, FERMT2, FEZ1, FGF13, FGF2, FH, FJX1, FLT1, FNIP2, FRMD7, FSD1L, G0S2, GADD45A, GADD45B, GBP1, GBP2, GBP3, GBP5,
GCH1, GCKR, GCNT4, GFPT2, GIMAP5, GNG2, GPR132, GPR141, GPX3, GRAMD1A, GSDME, H3C13, H3C14, H3C15, HCAR2, HCAR3, HDAC9, HEATR4, HECW2, HERC6, HEY1, HIVEP2, HRH1, HS3ST3B1, IDO1,
IER3, IFI27, IFI27L1, IFI27L2, IFI44, IFI44L, IFIH1, IFIT2, IFIT3, IL10, IL12B, IL15, IL15RA, IL18, IL18R1, IL19, IL1A, IL1B, IL23A, IL27, IL2RA, IL36G, IL7, IL7R, INHBA,
IRAK2, ISG15, ISG20, ITGA1, ITGB8, KANK1, KCNA3, KCNJ2, KMO, LAMP3, LCP2, LENG9, LIMK2, LRIG1, LSS, LTA, MAMLD1, MAOA, MAP3K4, MAP3K5, MARCKS, MCOLN2, MFHAS1, MFSD2A, MGLL,
MMP14, MPZL1, MRPL52, MSANTD3, MT1X, MT2A, MTERF1, MTHFS, MX1, MX2, MYO1D, NANOG, NANOGP1, NANOGP8, NBN, NDP, NEDD4L, NEU4, NFKB1, NFKB2, NFKBIA, NFKBIZ, NIBAN1, NID1, NINJ1,
NIPA1, NKX3-1, NOCT, NR4A3, NR5A2, NRP2, OAS1, OAS2, OAS3, OASL, OPTN, OR2B11, ORAI1, P2RY6, PARP14, PARP9, PDE4B, PDSS1, PELI1, PFKFB3, PI4K2B, PIGV, PILRB, PIM1, PIM2,
PKIG, PLA2G12A, PLAC8, PLD1, PLEKHM3, PLGRKT, PLK2, PLSCR1, PMAIP1, PML, PNRC1, PPM1K, PPP3CC, PPP4R4, PRDM8, PRR16, PSTPIP2, PTGDR, PTGER4, PTGS2, PTX3, RAB33A, RAP2C, RAPGEF2, RASGRP1,
RFFL, RHCG, RIGI, RIN2, RIPK2, RND1, RNF144B, RNF213, RSAD2, RTP4, SAMD9L, SAMTOR, SAV1, SCN1B, SERPINA1, SERPINB1, SERPINB2, SERPINB7, SERPINB9, SERPINE2, SESTD1, SFR1, SGPP2, SIAH2, SLAMF1,
SLAMF7, SLC12A7, SLC22A1, SLC2A6, SLC30A4, SLC35G1, SLC39A8, SLC7A5, SLC7A7, SLC9B2, SLCO1A2, SLCO4A1, SLFN5, SMPDL3A, SNN, SNX10, SOCS1, SOCS3, SOD2, SP110, SPX, SRSF12, ST3GAL4, STAT1, STAT4,
STAT5A, STK26, STX11, SUCNR1, SYNPO2, TAF1C, TBC1D30, TBC1D9, TFPI2, TIFA, TJP1, TMEM88, TNF, TNFAIP2, TNFAIP3, TNFAIP6, TNFAIP8, TNFRSF4, TNFRSF9, TNFSF10, TNFSF13B, TNFSF15, TNFSF9, TNIP3, TP53BP2,
TPD52, TRAF1, TRAF3IP2, TRAF4, TRIB2, TRIM36, TRIP10, TSLP, TULP2, UBE2L6, UPB1, USP18, USP41P, UXS1, WNT5A, WNT5B, WTAP, XAF1, XCR1, ZBTB10, ZC3H12A, ZC3HAV1, ZFX, ZHX2
